# TRAF7

Organism: Homo sapiens
Source: miEAA, miRTarBase mature

microRNAs (79):
hsa-miR-4756-5p hsa-miR-3074-5p hsa-miR-3184-5p hsa-miR-762 hsa-miR-423-5p hsa-miR-6799-5p hsa-miR-214-3p hsa-miR-2117 hsa-miR-612 hsa-miR-8080 hsa-miR-1321 hsa-miR-6127 hsa-miR-6809-5p hsa-miR-185-3p hsa-miR-6728-3p hsa-miR-6133 hsa-miR-6767-3p hsa-miR-6825-5p hsa-miR-6845-3p hsa-miR-6784-3p hsa-miR-1207-5p hsa-miR-541-3p hsa-miR-370-3p hsa-miR-191-3p hsa-miR-6779-5p
hsa-miR-6722-3p hsa-miR-6129 hsa-miR-3127-3p hsa-miR-378g hsa-miR-4763-3p hsa-miR-5189-5p hsa-miR-6893-3p hsa-miR-3187-5p hsa-miR-3619-5p hsa-miR-654-5p hsa-miR-6511b-3p hsa-miR-4498 hsa-miR-1229-3p hsa-miR-21-5p hsa-miR-6860 hsa-miR-942-5p hsa-miR-4768-5p hsa-miR-4510 hsa-miR-4530 hsa-miR-5787 hsa-miR-484 hsa-miR-6862-3p hsa-miR-761 hsa-miR-148a-5p hsa-miR-6721-5p
hsa-miR-4505 hsa-miR-2467-5p hsa-miR-6873-3p hsa-miR-936 hsa-miR-4492 hsa-miR-3667-3p hsa-miR-6802-3p hsa-miR-4739 hsa-miR-6876-3p hsa-miR-103a-2-5p hsa-miR-371a-3p hsa-miR-6833-3p hsa-miR-6130 hsa-miR-338-3p hsa-miR-6085 hsa-miR-4486 hsa-miR-766-3p hsa-let-7a-5p hsa-miR-3665 hsa-miR-6813-5p hsa-miR-6873-5p hsa-miR-3191-5p hsa-miR-4708-3p hsa-miR-1909-3p hsa-miR-6511a-3p
hsa-miR-5001-5p hsa-miR-1285-3p hsa-miR-6756-3p hsa-miR-626
